Organism: Mus musculus
Source: miEAA, miRBase Seed family mature

microRNAs (1):
- mmu-miR-7656-3p

microRNA set: CAGGCUG
